Organism: Homo sapiens
Source: Harmonizome dataset Klijn et al., Nat. Biotechnol., 2015 Cell Line Gene CNV Profiles
Set type: cell line
Association: gene-cell line associations by copy number variation of gene across cell lines
Measurement: copy number variation by microarray

High copy number (1520):
TIGD6, GPD2, NR4A2, SLC26A2, NR3C1, PDE6A, ESM1, MIR5197, LOC644762, ACTBL2, GPBP1, LOC100134240, FAM201B, MZT2A, CCDC74A, POTEKP, TUBA3D, LOC150776, MIR4784, PCDHGA6, PCDHGA7, PCDHGA5, PCDHGB2, PCDHGB3, PCDHGA4,
PCDHGB7, PCDHGB6, PCDHGA11, PCDHGA10, TAF7, PCDHGB1, PCDHGA2, PCDHGA3, PCDHGA1, PCDHGB8P, PCDHGA12, SLC25A2, PCDHGC3, PCDHGA8, PCDHGB5, PCDHGA9, PCDHGB4, PCDHGC4, PCDHGC5, ARHGAP26, LOC100507460, GPR39, LINC01120, LOC401010, LYPD1,
LINC03124, GALNT10, GRIA1, MIR1294, RELL2, HDAC3, DIAPH1, LOC100505658, ARSI, PCDH12, DELE1, CNTNAP5, LOC729080, PPARGC1B, CSF1R, HMGXB3, FGF1, MIR378A, ARHGAP26-AS1, RNF14, ARL5A, NMUR2, GALNT13, SPRY4, NEB,
CACNB4, LOC100128130, ACOXL, LIMS4, LINC01106, LOC100288570, RGPD6, BCL2L11, LOC400997, GNPDA1, CXCR4, TANC1, MIR3679, FCHSD1, MGAT5, LINC01191, ACTR3, LOC100499194, BAZ2B, NDFIP1, LOC100507334, ARL6IP6, PRPF40A, FMNL2, RPRM,
IL18RAP, MIR4772, IL33R, IL18R1, MIR4435-2, KCTD16, MIR4435-2HG, LOC643072, DAPL1, ZNF804A, MIR4751, ATF5, RTN2, NUP62, PDGFRB, PPM1N, TMEM163, FUZ, MIR4749, PNKP, PTOV1-AS1, PTOV1, MED25, AP2A1, VASP,
ACVR1, FAM133DP, ERMN, GALNT5, ACVR1C, CYTIP, HNMT, SPOPL, HAND1, SAP30L, SAP30L-AS1, MIR330, EML2-AS1, EML2, NMS, SLC6A7, CDX1, GPR4, CAMK2A, NOP53, SNORD23, GLRA1, OPA3, G3BP1, LOC100652758,
NXPH2, PCDH1, CDC20B, ARAP3, YY1P2, AZFP, EHD2, CYP27C1, LOC100506922, ERCC3, MAP3K2, IWS1, PROC, MIR4783, SFT2D3, MYO7B, BIN1, ARHGEF37, AMMECR1L, POLR2D, WDR33, LCT, LOC100507600, MCM6, UBXN4,
DARS1, MIR128-1, MAP3K19, CCNT2, RAB3GAP1, STAM2, BICRA, GLI2, CARMN, GRPEL2, PCYOX1L, IL17B, TGFB1, CCDC97, B9D2, CDRT15P3, KIF4B, RND3, IL36R, BCKDHA, MFAP3, RWDD2A, PGM3, ME1, BUB1,
WDSUB1, RGPD3, PLGLA, IL1B, IL1RN, IL36RN, IL38, IL1A, IL37, EXOSC5, TMEM91, FBLN7, MIR4771-2, ZC3H8, RGPD8, ANAPC1, MERTK, TMEM87B, ZC3H6, LOC100144595, TMEM182, SLC67A2, MIR124-1, MIR124-1HG, SULT2A1,
SLC9A2, PPP1R3B, CREG2, MIR5590, SLC9A4, NIFK-AS1, RFX8, ACMSD, CCNT2-AS1, MTLN, NMI, RBM43, NPHP1, HECW2, SELENOW, GZMA, GZMK, FAM114A2, MARCHF7, SCAF1, BCL2L12, RRAS, IRF3, ADM5, PRMT1,
MIR5088, CPT1C, PRR12, NOSIP, PRRG2, B3GNT8, GIPR, MIR4660, SLC8A2, C8orf74, MIR4286, LINC01116, IL4I1, MIR4750, TBC1D17, PPP1R12C, HSPBP1, TMEM150B, BRSK1, PPP6R1, AKT1S1, MIR449C, MIR449B, MIR449A, GPX8,
TNNT1, TNNI3, TSKS, KMT5C, DNAAF3, GULP1, MIR642B, MIR642A, NPAS2, PMS1, RP1L1, MIR561, TNKS, FOSB, GTF3C3, KCNJ3, CCDC150, LOC100130452, ERCC1, POLR1G, GYPC, SYT5, TMEM86B, PTPRH, MIR3606,
LOC100509780, DPP10-AS1, COL3A1, MAP3K1, KPTN, NAPA, SETD9, C2orf66, DNAH7, SIGLEC11, PGAP1, NAPA-AS1, SIGLEC16, OSGEPL1, ZNF541, LINC01101, SLC39A10, UPP2, ORMDL1, PLK2, ANKAR, TBC1D8, RDH13, PDCL3, RPL31,
MIR3141, LIMS2, GPR17, ACTMAP, SNRPA, MIA, MIA-RAB4B, RAB4B, RAB4B-EGLN2, MIER3, MIR4437, UBE2E3, PCGEM1, GRWD1, ITPKC, POU3F3, KCNJ14, PKP4, CCDC148, MCIDAS, SULT1C2, HIBCH, CCDC148-AS1, CYTH2, LMTK3,
SULT1C4, SULT1C5P, STEAP3, SULT1C3, DBI, TMEM37, LIG1, ZSWIM9, HNRNPUL1, CCDC138, RANBP2, SCTR, EGLN2, PPP1R13L, COQ8B, PLA2G4C, IL1R1, AXL, CD79A, ODAD1, SYNGR4, GRIN2D, DMAC2, CYP2S1, MIR143,
MIR145, DMRTC2, RPS19, REV1, CYP2G1P, NUMBL, CSNK1A1, TMEM177, CFAP221, PRSS55, TNFAIP6, KDELR1, MIR4773-2, MIR4773-1, RIF1, EMP3, TMEM143, XKR6, ZNF114, MIR548AE1, LOC100506286, LYG1, EIF5B, TXNDC9, MRPL30,
LYG2, RNF149, SNORD89, MIR5696, CNOT11, SH3RF2, GRXCR2, PRELID2, CARD8-AS1, STRN4, CABP5, MIR320E, FKRP, PRKD2, CARD8, ERCC2, PLAC8L1, C2orf76, TSN, NIFK, SLC5A7, PSD4, KLC3, LYPD4, TTL,
POLR1B, CHCHD5, NT5DC4, CKAP2L, SLC20A1, FLJ42351, SOX7, MIR1322, LIMS1, TPRX1, PAX8-AS1, ELSPBP1, PAX8, SNAR-C3, SNAR-A3, SNAR-A2, SNAR-A12, SNAR-C5, SNAR-C4, SNAR-C1, SNAR-C2, SNAR-A1, SNAR-A13, AKAP19, SNAR-E,
DEFB136, AP2S1, TMEM238, BSPH1, RPL23AP7, WASH2P, RABL2A, DDX11L2, MIR1302-3, FAM138B, CRX, PINX1, DEFB134, IL1R2, DHX29, MIR4782, DEFB135, LOC649352, FAM66A, FAM90A27P, VN1R2, VN1R4, SNORA70F, ZNG1B, FOXD4L1,
BIRC8, CCNO, NCK2, ZNF677, GEMIN7, ZNF296, NLRP2, C1QL2, RALB, INHBB, TMEM185B, MIR597, EPS8L1, SLC1A5, LOC285000, MFHAS1, RPL28, TMEM190, MAP4K4, IL11, COX6B2, GARIN5B, GP6, MIR598, COL5A2,
MIR3129, MARCO, ERI1, DIRC1, FUT2, GNG8, CALM3, MRPS9, CYP2F1, MYH14, PTGIR, RSPH6A, IGFL1, RASIP1, MAMSTR, MIR1245A, MIR1245B, DMWD, DMPK, ASNSD1, SNRPD2, QPCTL, LOC388553, FBXO46, SIX5,
UBE2S, CLASRP, CYP2A13, SLC40A1, STK17B, IZUMO1, DACT3, DACT3-AS1, WDR75, MTMR9, FSIP2, FUT1, FGF21, NLRP7, VRK3, FCAR, HSD17B14, DKFZP434J0226, NCR1, SNAR-D, SNAR-A8, ZNF473CR, ZNF473, SNAR-B2, SNAR-B1,
SNAR-A14, SNAR-A11, SNAR-A10, SNAR-A7, SNAR-A6, SNAR-A5, SNAR-A4, SNAR-A9, IZUMO2, HNRNPA3, MIR4444-1, FHL2, TSLIG2, LOC100506473, INPP1, TGFBRAP1, NFE2L2, MIR3128, MFSD6, NEMP2, LOC100506797, INSIG2, GCC2, NEUROD1, LOC100506990,
FAM86B2, DEFB109A, FAM90A25P, PRKCG, CYP2A6, MYADM, LILRP2, LTBP4, CYP2B7P, BCAT2, SYMPK, FUT2BP, STAT1, MITD1, NABP1, SIGLEC10, SACK1E, RPL18, LOC100129083, CTU1, DDX18, STAT4, BLK, DBP, SPHK2,
CA11, CAVIN2, MSTN, LINC01127, MYO1B, PPP1R37, SIGLEC8, CEACAM7, LOC100131131, NTN5, MALL, SLC35F5, CCDC61, CACNG7, LOC729732, IRF2BP1, MYPOP, PRAG1, CKM, MTREX, MTX2, TTYH1, LOC400706, PLPP1, IGFL3,
IGFL2, MIR5687, NANOS2, ZSWIM2, LOC100130100, DEFB130A, KLK13, RNF138P1, EN1, CEACAM4, CWC22, FOXA3, KLK14, NOVA2, LOC100133267, ZNF705D, ZNF347, GLS, CEACAM21, ZNF415, ERICH4, ZNF160, PDE11A, KIR2DL3, KIR2DL2,
SULT2B1, LINC02905, KIR2DL1, CEACAM5, NEIL2, GATA4, FDFT1, LOC100129129, NAB1, SLC35G5, OSBPL6, PDE1A, GPR45, KIR2DS4, EPB41L5, PTPN4, CTSB, KIR3DL2, RBM45, CLDN23, RELB, ZNF628, NAT14, CCDC93, LOC100130691,
MIR769, PGLYRP1, TDH, NLRP12, SPACA4, SHKBP1, ISOC2, SHISA7, ZNF845, SPTBN4, LINC00208, TSGA10, MIR372, MIR373, MIR371B, MIR371A, MIR519A1, MIR527, MIR520A, MIR520E, MIR522, MIR516B1, MIR518A2, MIR521-1, MIR520H,
MIR516A1, MIR517C, MIR518D, MIR1283-2, MIR520F, MIR1283-1, MIR519E, MIR519C, MIR515-1, MIR515-2, IGFL4, MIR516B2, MIR520C, MIR521-2, MIR519D, MIR518A1, MIR526A2, MIR526A1, MIR524, MIR517A, MIR517B, MIR518C, MIR518E, MIR520G, MIR520D,
MIR523, MIR525, MIR520B, MIR518B, MIR518F, MIR526B, MIR519B, MIR519A2, MIR516A2, C2orf15, LIPT1, ITGAV, KIR3DL1, CALCRL, TFPI, LILRA4, NKPD1, TRAPPC6A, KIR3DL3, SSC5D, CEACAM18, MARK4, MIR1258, FAM171B, CYP2B6,
BLOC1S3, ZNF385B, SBK2, ZNF813, ZNF665, SBK3, CLPTM1, LAIR1, NCKAP1, SIGLEC12, APOC1, APOE, APOC1P1, APOC4-APOC2, APOC4, ADGRG7, FAM86B1, FAM90A2P, FAM85A, FAM66D, TOMM40, COBLL1, ZNF175, APOC2, CYP2A7,
SIGLEC6, EXOC3L2, FAM167A-AS1, CACNG8, IFT70A, AGPS, IFT70B, PCAT19, ZC3H15, CEACAM3, KIR2DL4, MIR935, CACNG6, LOC339352, LINC01530, LILRB2, LILRA3, LILRA5, NECTIN2, LILRB5, FAM167A, ZNF761, MIR4752, SIGLEC5, USP17L2,
USP17L7, LOC392196, ZNF525, TPM3P9, PSG1, ZNF765, LONRF2, CEACAM6, TMEFF2, FRZB, NUP35, PPP5D1P, PSG7, PSG6, PRKRA, DUSP19, PSG2, PRX, SERTAD1, SERTAD3, PLD3, BLVRB, HIPK4, R3HDM1, TFCP2L1,
PSG11, DNAJC10, PLAUR, PSG4, ZNF575, PHLDB3, PSG5, ETHE1, LYPD3, CADM4, BCAM, SIGLEC14, CD177, PRG1, TEX101, ZNF428, SRRM5, ZNF576, XRCC1, IRGQ, PINLYP, C19orf47, ZNF230, ZNF155, LOC100507651,
ZNF45, ZNF283, PNMA8B, ZNF805, ZNF221, LGALS4, ZNF460, ECH1, MIR641, HNRNPL, RINL, LGALS7, MIR4531, PVR, IGSF23, ATP4A, LGALS7B, TMEM147, LOC100506469, GAPDHS, PSG9, SLC7A9, RGS9BP, CLVS1, NFKBIB,
SIRT2, CCER2, SARS2, LOC286177, ZNF404, SBSN, LOC100505715, CEACAM22P, SMG9, IRGC, KCNN4, HCST, TYROBP, NFKBID, APLP1, KIRREL2, U2AF1L4, ZBTB32, PSENEN, KMT2B, LIN37, HSPB6, IGFLR1, PROSER3, NPHS1,
LOC401463, BHLHE22, NUDT19, LRFN3, TRIM55, BCL3, PRODH2, ARHGAP33, UPK1A, LYPD5, ZNF264, AURKC, MCM4, CHD7, LARS1, UBE2V2, UPK1A-AS1, ETV2, COX6B1, CYP7B1, CRH, CEP89, CEACAM20, RBM42, HAUS5,
CEACAM19, LINC01104, BPNT2, MTFR1, RAB2A, CEACAM16, PDE7A, PLEKHG2, ANKRD27, PSG10P, DNAJC5B, LOC284344, LILRA6, LINC00967, ARMC1, THAP8, ALKBH6, SYNE4, CLIP3, TDRD12, CBLC, MRPS12, SDHAF1, TBCB, POLR2I,
CAPNS1, OVOL3, CPA6, HPN, ZNF180, LINC01301, COX7A1, LRP1B, ALKAL1, RPS16, SUPT5H, TIMM50, DLL3, SELENOV, WDR62, GMFG, LRFN1, YTHDF3, SAMD4B, HPN-AS1, PAF1, IFNL1, FBL, DYRK1B, AKT2,
MED29, FXYD5, FXYD3, FXYD7, FXYD1, LGI4, IFNL2, RB1CC1, ATP6V1H, COPS5, ZNF229, IFNL3, CSPP1, SCN1B, GRAMD1A, LOC100507516, ARFGEF1, SNHG6, SNORD87, PPP1R42, TCF24, SYCN, NCCRP1, NCKAP5, PAK4,
ZNF285, FAAP24, SBF1P1, LOC100130298, EDAR, ZNF565, MRPL15, ITGA4, LYPLA1, NPBWR1, ZNF146, MCMDC2, ZFP36, MIR4530, VSTM1, FBXO17, RRS1-DT, RRS1, LINC01299, EID2B, CLC, RGS20, LOC100505739, LGALS14, EID2,
LGALS13, LGALS16, LOC100129935, PDCD5, LEUTX, TCEA1, FOXH1, LOC100505835, KIFC2, LOC100129098, SGK3, C8orf44-SGK3, ASPH, LINC00906, ACP7, VXN, PTTG3P, BOP1, VCPIP1, IRF2BP2, C8orf44, MYBL1, SLC7A10, LGALS17A, LOC100505718,
RNU105C, ZFTRAF1, NCOA2, HSF1, FBXO27, DOCK4, SCX, SOX17, SULF1, ADHFE1, TGS1, LINC00184, GRB14, PRDM14, LINC00662, LINC01132, DGAT1, TONSL, SLCO5A1, LOC286189, TMEM68, LOC100287846, SLC39A4, DOCK4-AS1, VPS28,
PREX2, SCRT1, C8orf34, MIR4470, LINC02961, CATSPERQ, FBXL6, MIR1234, CPSF1, MIR939, SLC52A2, ADCK5, DENND3, UBXN2B, IFRD1, LINC00293, TSPYL5, SDCBPP2, LINC00588, HIF3A, CYP7A1, ZFHX4, ZFHX4-AS1, SLC45A4, ZNF277,
SNORA72, RPL30, LOC392232, LSMEM1, MSC, JPH1, GINM1, TRAM1, FLJ39080, MRPS28, CD302, ERICH5, TRPA1, MIR2052, TPD52, LOC100132891, ATOX1, ZNF704, XKR9, IMPA1, LOC286190, SLC10A5, ZFAND1, RIDA, LOC100506746,
SAP130, LACTB2, HSP90AB3P, UBE2W, PI15, LY96, CHMP4C, INTS1, MIR5681A, MIR5681B, TMEM70, ELOC, HEY1, RDH10, MTDH, C8orf33, STAU2, NDUFAF6, GDAP1, STAU2-AS1, RPL7, SNX16, LINC02906, PRDM8, ZBTB10,
FABP5, PAG1, MIR3150B, MIR3150A, LOC286149, LOC100506538, MIR5708, IL7, ZC2HC1A, POP1, SLEAR, CIBAR1-DT, LINC01300, ZNF285CP, TMEM150C, LOC100130301, ZNF252P-AS1, NKAIN3, CHRAC1, ZNF252P, CNGB3, TMED10P1, PLEKHF2, NCALD, FABP12,
TP53INP1, FABP9, DCAF4L2, PMP2, GEM, ENOPH1, FABP4, ZNF706, GPR20, PTP4A3, CPNE3, AGO2, RP1, USO1, HNRNPD, NIPAL2, G3BP2, CRISPLD1, LINC01298, HNRNPDL, CDKL2, RCHY1, FLJ45872, THAP6, LOC441025,
PDP1, MIR378D2, CFAP418, NACA4P, ODAPH, PEX2, MIR1269A, RMDN1, SYBU, TMEM64, PPEF2, LAPTM4B, WWP1, SULT1B1, DCK, ESRP1, CDH17, RAD54B, UBA6, LOC100506351, EBAG9, EPHA5-AS1, MOB1B, PKIA, LOC100288748,
MIR4661, VIRMA, CCNE2, BTC, UBA6-DT, GNRHR, ADAMTS3, MMP16, UGT2B4, CSN3, FDCSP, ODAM, SLC4A4, FSBP, RBM12B, LRRC69, TMEM67, STAP1, ZFAT, UGT2A1, TG, CIBAR1, FP6628, KLF10, ENAM,
BAALC, UGT2A2, UGT2A3, PIP4P2, RUFY3, JCHAIN, UTP3, GRSF1, TMPRSS11D, NPFFR2, UGT2B10, AMTN, DCSTAMP, CALB1, MUC7, NECAB1, GRHL2, INTS8, LRP12, RBM12B-AS1, GC, DPYS, DPY19L4, DECR1, C8orf88,
AFF3, TMPRSS11A, OTUD6B-AS1, OTUD6B, OSGIN2, RFT1, MIR3151, TECRL, CENPC, LOC401134, MIR5680, NBN, ZFAT-AS1, LINC00968, BAALC-AS1, FLJ45248, UBR5, RRM2B, MIR548AG1, MIR548A3, AREG, TMPRSS11GP, BAALC-AS2, SLA, AMBN,
PABPC1, TMPRSS11F, UGT2B28, OPRPN, POLR2K, PTK2, FBXO43, LOC550113, SYT14P1, SPAG1, YTHDC1, ANKRD17, CABS1, SMR3B, SMR3A, TMPRSS11B, UGT2B7, FTLP10, LOC100129104, ST3GAL1, YWHAZ, MIR151A, PKHD1L1, FZD6, FLNB,
ANGPT1, UGT2B11, HNF4G, TMPRSS11BNL, LINC00534, LOC728040, LOC100506633, COX6C, RNF19A, CCN4, NDRG1, SNX31, CA8, EPGN, RGS22, RIPK2, FLNB-AS1, AZIN1, CXCL2, LOC100506753, AFM, ALB, MIR1273A, ANKRD46, ATP6V1C1,
EREG, CTHRC1, COX18, RASSF6, SLC7A13, AFP, PPBPP2, CXCL3, TMPRSS11E, TOX, CXCL5, PRKCD, MTHFD2L, SLC25A32, ODF1, UGT2B15, OXR1, KCNV1, ABRA, PPBP, ZHX2, PANTR1, MIR4471, CDCP1, ECRG4,
CXCL1, PF4, TMEM158, PF4V1, DPP10, DNAAF11, DCAF13, HPYR1, CXCL6, PHF20L1, TMEM71, MIR30B, MIR30D, TRHR, FAM107A, CXCL8, ENY2, AGR2, NUDCD1, TMEM74, MTSS1, DERL1, CLASP1, TMEM102, SFN,
GPN2, ENPP2, FGF11, COL22A1, EXT1, CSMD3, GPATCH3, FER1L6-AS1, SPEM1, SPEM2, ARL9, FER1L6, SRP72, SACK1A, LINC00536, NR0B2, ZRANB3, TRNP1, OSTCP2, KDF1, TENT5B, NUDC, CEP135, LYN, PPAT,
PAICS, BPY2C, CDY1, TTTY17C, DAZ3, DAZ4, GOLGA2P3Y, TTTY3, TTTY4C, CSPG4P1Y, SACK1A-AS1, CERKL, NLGN2, C8orf76, MIR4663, AASDH, INSYN2A, BPY2B, TTTY3B, TTTY17B, TTTY4B, CDY1B, GOLGA2P2Y, NDUFB9, SPMAP2L,
DSCC1, TATDN1, FIP1L1, TAF2, HOPX, SCFD2, AGR3, CRACD, SPINK2, ERVMER34-1, PNLIPRP3, EXOC1, ASAP1, MED30, ZHX1-C8orf76, MIR2053, ATRNL1, CTC1, LINC01618, LINC00324, KLHL38, AURKB, PFAS, TBC1D31, ZHX1,
ASAP1-IT1, LOC644145, REST, TMEM256, MIR4449, SNORA26, DANCR, IGFBP7, BORCS6, TYW2, IGFBP7-AS1, MIR4521, RNF139, SLC26A7, TMEM256-PLSCR3, DEPTOR, NOA1, POLR2B, TMEM107, AARD, DOCK1, PLSCR3, USP46-DT, USP46, ADCY8,
SORCS1, PDCL2, RAB11FIP2, RASL11B, SRD5A3-AS1, PRKDC, TMEM165, RANGRF, ENTPD1-AS1, CLOCK, SLC25A35, LOC100506486, SLC30A8, RPL13AP5, OPALIN, CCNJ, MIR3157, ZNF518A, EXOC6, ANXA13

Low copy number (112):
H4C7, H4C6, H3C7, H2BC9, HMGN4, ABT1, ALDH5A1, ZSCAN12, TOB2P1, NRSN1, ZSCAN31, ZSCAN9, ZKSCAN4, ZSCAN26, NKAPL, GPX6, PGBD1, KIAA0319, ZKSCAN3, ZKSCAN8P1, ZKSCAN8, GPX5, ZSCAN16, ZSCAN16-AS1, ZSCAN12P1,
H1-2, H4C2, H4C1, H3C2, H2AC4, ZNF165, H3C1, ZSCAN23, H4C9, H2AC11, H2BC11, H2BC12, H2AC12, MIR3143, POM121L2, LINC00240, LOC100270746, ZNF204P, SCAND3, H3C3, H2BC3, VN1R10P, ZNF391, H1-1, ZNF184,
ZNF322, SLC17A4, LINC01012, RIPOR2, SCGN, SLC17A1, CMAHP, TRIM38, MRS2, SLC17A3, KAAG1, SLC17A2, HDGFL1, H1-5, H4C12, H4C13, H3C11, H2BC15, H2AC16, H2AC15, OR2B2, OR2B6, H4C11, H3C10, H2BC13,
H2BC14, H2AC13, H2AC14, LOC100131289, CAP2, GMNN, RNF144B, C6orf62, ACOT13, TDP2, DCDC2, MIR548A1, E2F3, NUP153, FAM8A1, DEK, CDKAL1, HFE, SOX4, ID4, LOC100506885, H4C3, H1-6, PRL, NBAT1,
KIF13A, NHLRC1, TPMT, KDM1B, ATXN1, RNF182, SIRT5, LSAMP-AS1, CASC15, JARID2, JARID2-AS1, STMND1

Set: NCI-H2023
disease: adenocarcinoma; non-small cell lung cancer (lung primary) (Cell Line Ontology, CLO_0008039)
